# Macular dystrophy, corneal type 1

Organism: Homo sapiens
Source: Enrichr library DisGeNET
Set type: genes associated with a disease
Resource: https://www.disgenet.org

Genes (42):
- TUBG1 (tubulin gamma 1)
- SECTM1 (secreted and transmembrane 1)
- NPHS1 (NPHS1 adhesion molecule, nephrin)
- TLR4 (toll like receptor 4)
- HLCS (holocarboxylase synthetase)
- HAMP (hepcidin antimicrobial peptide)
- CHST6 (carbohydrate sulfotransferase 6)
- MZB1 (marginal zone B and B1 cell specific protein)
- BCL2 (BCL2 apoptosis regulator)
- CD27 (CD27 molecule)
- DYNC1H1 (dynein cytoplasmic 1 heavy chain 1)
- TUBB3 (tubulin beta 3 class III)
- MIR1915 (microRNA 1915)
- MIR150 (microRNA 150)
- TNF (tumor necrosis factor)
- IL6 (interleukin 6)
- KIF2A (kinesin family member 2A)
- KIF5C (kinesin family member 5C)
- EEF1B2P2 (eukaryotic translation elongation factor 1 beta 2 pseudogene 2)
- MIR155 (microRNA 155)
- KDR (kinase insert domain receptor)
- ANGPTL4 (angiopoietin like 4)
- IL2RA (interleukin 2 receptor subunit alpha)
- SCN1A (sodium voltage-gated channel alpha subunit 1)
- PLAT (plasminogen activator, tissue type)
- MYOM2 (myomesin 2)
- CD19 (CD19 molecule)
- DDIT3 (DNA damage inducible transcript 3)
- ISG20 (interferon stimulated exonuclease gene 20)
- TSC1 (TSC complex subunit 1)
- MIR663A (microRNA 663a)
- KRT12 (keratin 12)
- MIR1225 (microRNA 1225)
- VEGFA (vascular endothelial growth factor A)
- HSPA5 (heat shock protein family A (Hsp70) member 5)
- AKT1 (AKT serine/threonine kinase 1)
- CUL4B (cullin 4B)
- STAT3 (signal transducer and activator of transcription 3)
- CD80 (CD80 molecule)
- BHLHE22 (basic helix-loop-helix family member e22)
- WDR62 (WD repeat domain 62)
- NPHS2 (NPHS2 stomatin family member, podocin)
